microRNA: mmu-miR-743a
Species: Mus musculus
Database: miRecords validated targets

Validated targets (1):
- Mdh2 (malate dehydrogenase 2, NAD (mitochondrial)): PMID 21623795
